Organism: Homo sapiens
Source: miEAA, GO Annotations indirect mature

microRNAs (14):
- hsa-miR-6754-3p
- hsa-miR-3160-5p
- hsa-miR-412-3p
- hsa-miR-6515-3p
- hsa-miR-6833-3p
- hsa-miR-197-3p
- hsa-miR-193b-3p
- hsa-miR-15a-5p
- hsa-miR-6837-3p
- hsa-miR-4753-3p
- hsa-miR-6809-3p
- hsa-miR-4768-5p
- hsa-miR-16-5p
- hsa-miR-1236-3p

microRNA set: astral microtubule nucleation (GO:0030954)
